# Cell adhesion molecules (CAMs)

Organism: Homo sapiens
Source: miEAA, miRPathDB KEGG mature

microRNAs (12):
hsa-miR-146a-5p, hsa-miR-148a-3p, hsa-miR-152-3p, hsa-miR-3613-5p, hsa-miR-3691-5p, hsa-miR-376b-5p, hsa-miR-376c-5p, hsa-miR-4752, hsa-miR-486-5p, hsa-miR-652-5p, hsa-miR-6798-3p, hsa-miR-8056
